Organism: Homo sapiens
Source: Enrichr library Rummagene signatures
Set type: gene sets mined from supplementary tables of open-access papers
Resource: https://rummagene.com/

Labelled up (1544):
GEMIN5 STAC3 VPS33B RALGAPA1 RPL14 CCT3 MAGOH EDEM2 PPP1R12C EIF3E CAST TMSB4X METTL15 MTA3 MIGA1 TIMMDC1 CPSF6 MYLK CHN1 RASD2 LPGAT1 HOOK3 AARS1 RFX3 AUTS2
RANBP9 H4C14 DOCK10 PAPSS1 CENPI AS3MT GREB1L DYNC1H1 UBR3 ATF6 WDR20 MX2 MRAP2 CNTNAP3C PHYKPL DCUN1D4 NIPSNAP3B ARHGAP35 CEP162 DDX50 DENND5A ZNF410 RACGAP1 PDK1 EIF2S2
TENM3 NAP1L1 ZNF670 SERPINE2 MARCHF1 SRRM2 MOCS1 CDS2 FBLIM1 MYO1C TBCD KNOP1 FAM219B BCLAF3 TBC1D32 ZFHX4 USP6 FUNDC1 RSRC1 ZC3H18 BACH2 SSH2 FHIP1A ACACA NUP107
HNRNPC SDC2 UVRAG GPBP1 ATXN2 ADAM8 SIPA1L1 ZNF394 PPFIA1 PRKACB ETFDH PHACTR2 PIP5K1A RPL11 GFPT1 RSU1 GPN3 CALCOCO2 ATF7IP2 DYNLL1 SEPTIN10 DOT1L CCNYL2 NAA16 ASAP1
ADAM9 SNX11 ANKRA2 SYN3 KLF6 DRC4 TNKS MAPKBP1 DYM BBS9 MDM2 SEC24B PLEKHM1 GNG5 LPIN1 ZDHHC4 SPECC1 TRAPPC4 INCENP WDFY1 H1-3 SPATS2 LIN54 CCND2 TGFBR3
RPRD1A TLE4 CDC14C RPH3AL UBE2S NOMO3 FNBP1 MAPK9 NAB1 CREB3L1 TNK2 GLYR1 PITPNB ZNF148 ICA1 CRAT PPM1A SMC3 KIF2A MND1 PICALM ZFR PCCA TM9SF3 TNKS2
HEATR5A IRAK2 CCDC138 NDST1 PRPS2 KNTC1 FSTL1 CHD2 RABGAP1 RERE H4C13 KIF3A PSD3 SELENOI SPAG16 SPIDR ABCC1 CSDE1 GALNT18 SLMAP SMN2 LMO7 CPNE1 PDXDC1 SERINC3
ERC1 CLASP1 SKIL PDAP1 UBQLN1 NUDT9 HNRNPAB DOCK1 PHTF1 VAPB CCNB1 KHDRBS1 IGF2BP1 RAPGEF5 TRPS1 ZCCHC2 HOMER1 RPS6 PMS1 STX1A HAUS6 ADIPOR2 UBE2G1 ERCC5 ZNF646
MID1 RTF1 CEP350 KIF11 RBM6 TUT4 TMEM245 FAM193A LRRC37B ZNF638 OAT PAK2 STYX ANKHD1-EIF4EBP3 COG5 CREM ANXA6 PRRC2B PIGB SERINC1 CDCA7 NONO BCLAF1 NFATC2 SUPV3L1
ELK4 DGKI FAF2 SCAP JMJD1C AP2M1 SNX20 ARFGEF2 CST3 INTS4 TMPO GLUD2 ADAMTS17 PGAP1 CECR2 USP14 PLEKHM2 FNDC3B ARHGEF2 KLHL8 HNRNPCL4 LRRC37A SLTM CHD6 ATXN3
RBMS2 ATG4C AOPEP ANKIB1 BNC2 UGGT2 ST13P4 IDE CUL5 FAM107B BCKDHB SENP1 PSMD1 NFIC CDK14 NMNAT1 ELF2 EML4 BBX KDM1A IBTK H4C15 UBXN2A GTF2I VAMP3
AHNAK2 BTBD10 NOL10 PSME4 SSH1 CDK13 NPEPPS R3HDM1 USP48 CD2AP SAFB TDRD3 PSMB1 PPA2 SKAP2 STRBP ARID5B PTPN12 OPHN1 RABGAP1L CSGALNACT2 LPCAT1 ARMCX4 CYFIP1 BRCA1
NRBP1 KIAA0319 RBL1 ITGB3BP GINS1 EHBP1 TPTE2 FABP6 SENP6 CAMLG SNX14 NEDD8 GTF2H3 TCEA1 SDCCAG8 SCHIP1 ZNF841 ITCH HNRNPA1L2 SCAF8 FIP1L1 ATXN10 KRT6B PUM2 VIRMA
VCL FLVCR1 CD74 PCNT SEC23A PAX5 ST13 BRWD1 MYBL2 NCOA7 SARAF FGGY DLG1 NFATC3 PKN2 FNTA DPM1 PSME3 DNMT3A ANKS1A CHIC1 ZNG1E AHCY PCMTD1 MESD
NIPSNAP3A RPL24 ZNF536 AEBP2 SEC11A SLF2 EPHA3 DHX33 SBNO2 REV3L RBPJ RABEP1 PSPC1 RAB23 NEK9 NES BAZ1B TMX4 SNX6 PPP6R3 RANBP17 EIF4ENIF1 GTF2IRD1 DNMT1 CRACD
HSPG2 PLEKHA5 SAR1A TMEM164 USP25 SENP2 INO80D ELP3 HNRNPU SPECC1L MAPKAPK2 SLC37A4 TIPIN DCAF17 DPP8 CCDC150 ACTR3B LCK SESN2 MTCL1 DHDDS BIRC2 TM9SF2 PDZRN3 UBA2
MLF2 TADA2A MINDY3 TPST1 KAT7 CTBP2 TAF4 ATIC ARHGEF28 CEP192 MTX2 AFG3L2 MRPL30 FBXW8 TSLIG1 TNRC6A APOBEC3F LRRC37A2 STAM PUM1 ZNG1A FBLN1 POLR1A CSTF3 ZNF562
ARPC1B SREBF2 GOLM1 RAB6C TTLL13 FBXO25 IFI30 SOBP KEAP1 TSEN2 UTP4 USHBP1 GABPB2 MSRA CDC14B SHPK ZNF775 GAPDH SLC47A2 BANP RXRA PHAF1 CELF1 SUPT20H PIK3CD
R3HCC1L LONP1 USP42 ZNF836 EVC2 FBXW4 GRK3 NOMO1 MTRF1 GPHRA TXNRD3 CCNT1 ARL6IP4 UBAP2 H1-5 BMPR2 DDX55 CHD1L ATP5F1C TRAPPC8 POLQ MCC ZFAND3 ACIN1 SHOC2
SRSF5 SBNO1 ARHGAP10 BRD8 ZGRF1 TLR5 PDE4DIP AMBRA1 ARF3 CMC1 LARGE1 PRDM5 SFMBT1 ACBD6 ATP6V0B GTF2H2 FREM2 NUP54 RNF10 PTPRF PDE8A GMPS STK39 RAD18 GRIP1
UXS1 HNRNPA1 DGCR8 ADAMTS6 PCNX1 CEP85 ANO2 COMT COPG1 FXR1 CNP KAT2A CRKL RALGPS2 KDM4B COG2 TTC33 CFL1 DRG1 KANK1 NSFL1C NCOR2 PPL EIF2AK2 NUP155
PDCD1LG2 CCDC57 ILKAP SKOR1 CPAP FAM228B CASK SMURF2 PRKCA ECPAS AHCYL2 PUS7 ARHGEF26 NR6A1 TMEM165 VANGL1 KTN1 ELOVL5 STON2 APP FAM169A DUSP3 TCF25 CNOT6L RPS3
APOBEC3G PLPBP MIPOL1 PRIMPOL SMURF1 FLNB XRCC5 METTL15P1 RBM27 RNF2 ITGAV CEP70 CCDC18 KPNB1 KIF2C SLC25A43 DUSP16 EED ABL1 DYRK1A PTEN PLXND1 PHF7 KIF14 NCAPH
PATJ DDX6 MX1 BCAR3 SUZ12 DDHD1 CEP112 NOMO2 COBL DNAH14 YWHAE SIRT6 ZBTB8A FAF1 FRMD3 SRPK2 MR1 ARHGEF10L SNRNP48 NOX4 MARK4 PPP1R21 NSD2 EIF2AK3 HIF1A
SELL IPO7 PHGDH AP4B1 ACP6 CNTNAP3 STXBP5 PDZD2 CCDC180 SLC35D4 SUFU EEF1E1 TRA2B ABHD17B FBXL4 PGAM5 CLOCK H4C9 EMB DHX30 PHF21A SEC23B SNURF DICER1 FRYL
WDR7 FNDC3A SEPTIN9 JUP TBC1D1 NSD3 EIF1 INO80 CARHSP1 SLC39A10 EMSY ASPH TAF1D RYK PWP2 PDS5A AP1S1 SETD3 AASDH AP1B1 ATP2B1 ARID2 HNRNPA2B1 LMNB1 STAMBP
TCP11L1 VRK1 SLC38A1 KIF15 TRNAU1AP CHD7 DBP NUSAP1 ME2 VMP1 GTF2H2C_2 HYCC1 H4C3 TRIML2 DNM2 ARHGAP42 RBM22 RAB6A TXLNG DENND5B KRTCAP2 LRBA RNF111 DHRSX PPP6R1
PHRF1 IARS1 PSME3IP1 LHPP JARID2 PGS1 PLCG2 ATG3 APOBEC3D PDSS1 GUSB SHPRH UST GOSR1 ERGIC1 RBM33 RPL13A APOBEC3B SYNCRIP BUD13 PAFAH1B2 SLC25A32 NOCT ZNF827 DCBLD2
PTBP2 CKAP5 GLS BTBD7 JUN CEP295 DIAPH1 NPRL3 DEK SUV39H2 RCC1L GNB1 ROBO1 ZFPM2 NUDT4 RAB11FIP5 FANCL ARPC2 GOLGA4 LCLAT1 AACS ETFA SKA3 SDAD1 WDR17
CTDP1 ERBIN EMC2 CDC73 GSDMD IFITM3 TLK2 DRC8 ZC3H12C PIP5K1C ANAPC7 CCDC90B REL CEP76 ZNF609 SND1 NEK4 TASOR H1-2 MTDH ZNF800 SMARCA5 ATP5F1A DET1 H2AC7
GLG1 SERINC2 ARHGAP12 STK3 CNTNAP3B NDUFV2 ARL13B TEX9 C2CD5 BICD2 UIMC1 METAP2 RHOT1 ATM GTF2E2 CHD3 TRAPPC10 S100PBP MITD1 CDYL LRP6 SLC1A4 ADAM22 H4C1 TMED8
FOXN3 UNC13C CLNS1A TPM4 HDGFL3 TXNDC16 MTHFD2L OGA NPHP3 CTCF UBE2K TRIM33 TOX2 MYCBP2 PKD2 GNPTAB DPY19L1 CAPRIN1 MANBA MYO10 RARS1 ASXL1 NBAS MED4 VWA8
ZDHHC20 PIK3C2B WDR33 AP4E1 FKBP5 SLC38A2 REV1 EML2 INTS12 PDCD10 ANXA8 CDK5RAP2 CNOT8 RIMS2 IRAK1BP1 ANKRD13C DDX17 SLC8A1 TAF15 ZBTB35 WDFY2 RAB7A UBQLN4 SIPA1L3 NAPG
FLNA ZFAND6 MIMS1 DDX21 SLC25A24 KANK2 KLHL5 CCDC66 ATXN7 NCOR1 ATAD1 BRF2 RXFP1 USP34 H4C8 VPS37A RNF167 BRAP COL3A1 CCDC47 MEIOB TYMS ZNF652 SCN8A EPRS1
PTP4A2 FOXO3 KLHL3 LARP1B XPO1 SNX27 DCAF1 ZMYM4 PRPSAP2 LPP TPT1 CWC27 RAB6D SNRPN PLEKHB2 CCDC9 H4C5 ZNF266 ATRNL1 ITGAL RASA1 PRKD3 H4C2 PDXDC2P WDHD1
RPRD1B CHCHD10 DBNL STAU1 RFC5 SEC63 BLTP3A MRPL58 SLC49A4 GNG5B KIF13A RPS27 SLC45A4 NHSL1 MCM3 FOXN2 HP1BP3 GIGYF2 CUX2 DMC1 TCFL5 SIMC1 H4C12 PPHLN1 SLK
PKDCC EZH2 N4BP2L2 DNAJC11 STAG1 ERICH1 RAP2B LRIG2 H2AC12 PCCB ACACB FKBP3 QKI SPC24 USP44 PRKRIP1 USP46 ZZZ3 TLK1 VEZT TRNT1 SPPL2A EIF4B MTPN APLF
NBEAL1 PRKCB CNN3 EEF2 GLUD1 SMG1 STIL MAN1A2 LAS1L HM13 ILRUN NT5C3A SMYD3 AKAP7 RAB5IF PCMT1 SLC30A7 MSI2 PPP1CB MGA PTPN2 CEBPZOS SMAP2 EIF2AK1 DAZAP1
SCRG1 ANKHD1 ZMYM2 ZCCHC7 ADK SUMO2 ANKRD27 RPL5 PTPN4 FOXO1 ACTR2 NALCN CD320 ATL3 ZMYM1 BEND3 KLHL20 HNRNPUL1 NFX1 NAV3 SNRK VPS35L ACADM TM9SF4 TRIM35
KMT2E SLF1 UBE2F PIAS1 CEP85L AFDN MAP3K2 PPIL6 GNE XRN2 PBX3 TFDP2 VIPAS39 MFN2 FBXL20 DENND4C GPATCH8 RAB5C PI4KA APPL1 POLR3G ASCC2 BACH1 ATP13A1 TRIO
HSPA12A MAPDA CCDC169 ABHD8 TPTE TNIK TRHDE ANKFY1 IFITM2 ELOVL6 UTRN SNX1 SOX13 CLIP1 TARS2 RPL8 CDC25C SCLT1 LARP4 PRR11 RBBP8 KRIT1 FBXL5 FARP2 DUSP9
ATRX ERCC6L2 CCT4 SNX13 ACTR3 CSF2RA CDC42 ZNG1C MRPL22 MTREX SIRT3 MKLN1 HERC2 FAM216A NKIRAS2 OMA1 LRRC37A3 HNRNPM KRT6C SEMA4G DNM1L TOP1 TBC1D23 ACAD10 DPP3
SMARCC2 HERPUD2 SCARB1 IL12RB2 GIT2 RABL2A FSD1L PPP2R3A RPS5 TPT1P8 PSMD13 RUFY1 GSR ARHGAP32 HDAC3 ARHGAP23 TEAD1 PTGR1 BRAF ZNG1F FAM185A ILF2 TMEM67 TP53BP1 UBE2I
EEFSEC RABL2B KRT15 TFCP2 FANCD2 KATNAL1 SPI1 RAB2A SIAE SNX5 HNRNPCL1 AAGAB ADAM17 TMED2 CALR DNA2 HERC1 ZNF236 IFFO1 ARVCF COA8 RHOBTB3 MEMO1 ATAD2B SIN3A
RAB12 ASCC3 USP45 PEAK1 PARG RPS4X UPF2 CCNT2 CRLF3 PSMD14 KCNH1 LAMC1 ASH1L ZC3H6 MYO1G ZCRB1 SAFB2 SYMPK POLI AGTPBP1 ICAM1 VPS13D SWT1 MTHFD1L FANK1
COL6A2 HNRNPH3 PNPT1 PGM2L1 STAU2 ASL LRRC61 ST8SIA6 ITGB6 MYO9A AP3S1 RREB1 DNAJC3 FAT1 KLHL2 CACUL1 TENT2 UBR5 ARHGAP6 NECTIN3 STIM1 RMDN3 RALB APRT RBL2
MSANTD3 ZNF512 LATS2 HUWE1 TMEM209 IP6K2 MELK GDI2 NUP188 NLRC5 ABHD18 KANSL1L MED1 OXNAD1 MSH2 INPP5B SYNDIG1 EEF1A1P5 NKTR PRC1 AKAP8L ANKS1B PMS2 NDUFAF3 EXOC6B
SATB1 NDE1 PTGES3 EEF1A1 DCTN4 PALD1 CWF19L2 TECPR2 RNF121 PDPR SANBR PDHX EIF4A3 INTS7 HERC4 KNL1 HDAC9 PTPRG CAAP1 BCORL1 ADAM32 PGGT1B MAML3 PRELID3A ARMC9
COPG2 YY1AP1 NUCLEOLIN PITRM1 BAZ1A RTN4IP1 EPB41L5 TRAK2 MCM5 CTTN COP1 PPP3CC LYRM7 G6PC3 POLR1E ATP9B HOMER2 WSB1 AKNAD1 USP22 NAP1L4 CLEC16A UACA SLC47A1 APBB1IP
EVI5 HNRNPCL2 DZIP1 B3GALNT2 RAVER2 RIMKLB LRPPRC GPD1L NUDC TMEM120B MIB1 MIA3 MCTP2 SLC20A2 ANKRD17 DEUP1 MASTL PPIL4 BCR HNRNPA1L3 B3GLCT DNAI4 SLC9D1 APOBEC3H RAPGEF6
PHKG1 DOP1A SLIT3 IGDCC4 CPLANE1 ELF1 ORC3 PLOD2 PHF20 DYNC2H1 PCM1 PDIA6 SCD USP13 TRAPPC9 ZNF354B INPP4B PCBP2 LNX2 MPZL1 ARCN1 POFUT3 FBXW7 CORO1C ZNF561
CHD9 RAD23B FLNC EFCAB6 VPS51 EIF4A2 TIAM2 MFSD11 DUSP22 TUBGCP3 NBEA HSPA9 GRHPR PPP6R2 AP2A2 NEMF NSMCE2 RELL1 RMDN2 PTK2 UBA6 LIFR AURKA CEP128 MAP4
GTF2H2C SNX4 LRMDA SCFD1 SRBD1 CSNK1G3 TRIM6 NPHP1 CCND1 TMX1 AGAP1 HAT1 RNF214 POLA1 WLS PRDX3 BMS1 H4C11 TMCO4 CD99L2 OSBPL10 ZNF267 GATAD2B WDPCP KLC1
SGMS1 TEP1 MSH3 VPS35 CCDC7 ZNF292 ST7L YARS1 CTNNA1 SPTAN1 MCM8 PHAX SMC1A PDLIM5 ARHGEF12 PHACTR4 BRWD3 MAP3K4 WARS2 SEPTIN6 EIF6 CANX AKAP17A AMMECR1L BPNT1
OBI1 MED17 SMN1 SLC39A6 CPT1A MCCC1 SETD2 ZFAND4 EPHX2 BCL2L2 UBE3C BIRC6 PHIP TGFB1 H4C16 SMARCC1 PLEKHA2 DNMBP CEP57L1 VPS13B TTC28 RAB27A RBM39 USP3 ASH2L
MFF LDHB RBFOX1 BPTF HPRT1 GGPS1 METRNL RPL39 YPEL2 TNPO1 CREB3L2 CHAF1A KDM4C VRK2 GLT1D1 MNAT1 CEPT1 OGFOD3 METTL5 PHC3 FARP1 ANP32B GSE1 STRN NIPBL
SCMH1 PRRG1 LONP2 NID1 MARK1 ZRANB1 PNN SKP1 ATRIP DLG5 PTPRA TUBGCP4 ZBTB49 DEF6 UBE2Q2 DCAF6 LTBP3 YTHDF1 EPB41 EDC3 ELMO2 PHKB LRCH3 CNN2 SDF4
GON4L DHTKD1 CYP24A1 BNIP2 MAP2K4 FBXL16 CLASP2 SPATA6 DIDO1 TRIP12 TNPO3 TBX19 TBC1D9 FAM114A2 PDIA3 SRPK1 MED14 RPS14 RAC1 EHMT1 HSDL2 TMEM91 PRR5L ACO1 UBN2
POLR2A MYSM1 NRDC PSMC6 APBB2 TAOK1 CAP2 RNF13 UBXN7 RBBP6 UBAC2 SEPTIN11 HPF1 SLC12A9 HELLS TICRR HDX GPHRB CSPP1 TNRC6C SLC30A5 MAPKAP1 ENO1 NF1 VPS13A
VPS13C DLST RRM2B MYH9 CCT2 AHNAK WDR41 RFC4 SFPQ KRT6A SLC4A7 MARK3 MTUS1 FGF12 SATB2 YTHDF2 ERBB2 CAMSAP1 PARD3 USP32 FAM13B DDR1 ABHD6 PRUNE1 KMT2C
MYBL1 FTO ANXA8L1 NARF CACNA2D1 ANKRD12 IPO11 H4C6 EXOC6 PPM1D ZNF423 HACE1 ZEB1 OBSCN STK38 ZNG1B DPYSL2 JAK1 NSMCE4A TOLLIP PHACTR1 MID2 CSE1L RRP15 STRN3
CDC42BPA TMEM230 DDX10 CNOT10 BCKDHA FARS2 BARD1 TRIR CCNYL3 CCNYL1 H4C4 KRABD5 AKAP17BP TMTC1 ST13P5 SNX7 SAMHD1 CREB1 TBCEL

Gene set: PMC9382745-13048 2022 1014 MOESM1 ESM.xlsx-up A2780-3D-SP 1 Vs A2780-C 1-Unnamed 14
Study: PMC9382745
